Transcription factor: SIX6 (SIX homeobox 6)
Species: Homo sapiens
Database: ChEA3 tissue library, innate immunity
Content: genes co-expressed with the factor in samples of this tissue

Co-expressed genes (300):
RNFT1P2, UBE2V1P7, RP11-15H20.2, RP5-1100H13.3, DASS-312M4.10, RP11-166N6.1, CTD-2535L24.2, PRR23B, OR2H2, RPL7L1P7, INSL5, GOLGA6B, DUX4L21, RP11-506K19.2, KBTBD13, RP1-203C2.4, CST9LP2, RP11-440D17.2, DUX4L20, DUX4L22, DUX4L23, DUX4L24, RP11-466P24.5, RP11-296L22.7, ERICH4,
RP1-85D24.1, DHH, DUX4L25, RP11-118M12.1, MRPS36P5, MOGAT2, RP11-104H15.12, MT4, SLC25A31, STSP1, LVRN, RP11-313I2.10, RP11-2C24.5, LRRC66, AK4P5, CDKL4, OSBPL9P1, NMU, RP11-428P16.2, DUX4L4, RP11-35N6.6, C1orf116, OOSP1, ADAM5, RP1-62D2.4,
KLHL24, CCND3P2, NXPE2, RP11-98F19.1, TSPY4, EPHA10, PARD6G, INTS2, SPMIP9, CRIPTOP4, RPL30P16, SPATA31A3, KRTAP5-1, PCDHA1, HRK, INHBE, RP11-96J15.2, RPSAP52, PTP4A2P1, OFD1P8Y, NLRP2B, CX3CL1, TNXB, CKMT1B, CCDC182,
ASH1L, C2orf66, EIF3A, BPTF, KRTAP5-2, RP11-629P16.1, MARK2P6, UBE2V1P5, LL22NC03-88E1.17, ACOT12, AC004022.8, PPM1AP1, GPR156, KANSL1, SLC10A5, RP11-175I6.1, ANKRD66, DUX4L29, GNAT1, NDUFS6P1, TRIM75, ALS2, HTR3C, NR1H5P, AL050303.12,
NPY1R, MRPS31P2, RP11-655M14.4, DNAH10, TPTE2P4, SBNO1, RP11-47G4.1, CHD2, UBE2A, KCTD8, RP11-98P2.1, ABC12-47964100C23.1, RNASE13, TINCR, NUTM2F, PFN3, ELOVL4, RSPH4A, YBX1P2, RP11-128A6.3, C22orf42, GRB14, DNAJA1, HSPA4, NPSR1,
GOLGA6A, PIWIL2, ATP6V1C1, BEND3P3, RP13-685P2.8, CTRB2, GU182343.1, AFF4, CYP3A51P, POLR2A, RBM22P5, LGI3, RP11-322A17.3, RP11-478C6.5, ARHGAP12, HM190170.1, HGD, AP000936.5, GPR75-ASB3, ANKRD31, ATG14, LIN52, GRTP1, YTHDF3, MTND5P28,
SPATS2, NUCLEOLIN, SLC25A39P1, CTD-2105E13.6, HMGB3P19, HSD11B2, SLC25A20P1, RDH12, ATAD5, RP11-348A7.1, MTND6P3, DAMA-236L13.19, TSC1, CREBRF, EEF1DP8, RP11-40H19.1, RP11-42L13.3, SSX13P, OR51Q1, RP1-172I22.1, MYH14, PHF24, GAL3ST1, TTC36, POTEB2,
MS4A18, RP11-79M21.3, FNIP1, EIF5P2, MEX3C, CA14, MTND2P5, IDI2, RXFP3, RP11-432M8.6, ZNF431, CFAP53, ADGRV1, GPR148, PCDH11X, ST8SIA5, CATSPERD, HERC2P11, YTHDC1, KRT77, STAG1, SDR42E1P2, TAAR2, VDAC1P12, GJB1,
WNT2B, MATCAP2, CDR2, CT476828.20, HMX1, MTATP6P3, DLX2, CT476828.21, CT476828.5, BCRP7, MUC2, DCDC2C, CPNE6, DYRK1A, FNDC7, PRAMEF15, STEEP1, FUBP1, UBR5, RP11-560B16.5, OR4D7P, PROKR2, TPTE2, HSFY3P, SMIM24,
ING5, ECRG4, SLC25A3P1, MFAP1P1, PCF11, HERC4, ELOA3P, RP11-286B5.1, NPFFR2, RPS7P2, AC108059.4, ARHGEF10, KLHL15, DEFB108D, RP1-321E8.5, PRAMEF26, RSL24D1P8, AC124944.4, SERPINE3, CTD-2666L21.1, RUFY2, IZUMO3, CHEK2P4, TACC2, RP11-468N14.09,
RP1-179P9.3, CTD-2369P2.10, CTC-457E21.10, LMTK2, MAGEB6, SCAF8, CRYGA, JPH1, KAT6A, GTPBP10, RP11-536C10.26, PPP1R13B, CAVIN4, ATF7IP, NPM1P39, ZBTB8A, LL22NC03-123E1.5, RP11-325K19.6, RP11-529A4.16, FBXW7, RP11-215I16.1, RP11-153F5.2, PGBP, CMYA5, ATXN2,
KRTAP5-7, B3GNT4, AC099799.1, RP11-111N20.4, CCDC62, AC012497.2, PRSS50, NPM1, AC083855.5, OR52E6, AL590762.11, RP11-498E11.2, WDR43, RARRES2P7, ALDH8A1, NPIPA3, LL0XNC01-220B11.1, RP11-666A20.3, LEFTY2, ZNF322, RP11-421N10.1, CFAP210, PCDH11Y, GSTA12P, H2BC20P
